GO term: 1-deoxy-D-xylulose-5-phosphate reductoisomerase activity
Species: Pseudomonas aeruginosa PAO1
Database: Gene Ontology annotations
Description: Catalysis of the reaction: 2-C-methyl-D-erythritol 4-phosphate + NADP+ = 1-deoxy-D-xylulose 5-phosphate + H+ + NADPH.
Identifier: GO:0030604
Synonyms: DOXP reductoisomerase activity
Parent terms: is a oxidoreductase activity, acting on the CH-OH group of donors, NAD or NADP as acceptor
Aspect: molecular function
Evidence codes: IBA biological aspect of ancestor; IEA electronic annotation

Genes annotated directly (1):
- dxr (1-deoxy-D-xylulose 5-phosphate reductoisomerase): enables, IEA; IBA
